calcium-dependent protein serine/threonine kinase activity
Rattus norvegicus, Gene Ontology annotations

Calcium-dependent catalysis of the reactions: ATP + a protein serine = ADP + protein serine phosphate; and ATP + a protein threonine = ADP + protein threonine phosphate.

Identifier: GO:0009931
Parent terms: is a protein serine/threonine kinase activity
Child terms with annotated genes: calcium,diacylglycerol-dependent serine/threonine kinase activity (6)
Aspect: molecular function
Evidence codes: IBA biological aspect of ancestor

Genes annotated directly: enables, IBA (6):
- Mknk1 (MAPK interacting serine/threonine kinase 1)
- Mapkapk3 (MAPK activated protein kinase 3)
- Camk4 (calcium/calmodulin-dependent protein kinase IV)
- Mapkapk5 (MAPK activated protein kinase 5)
- Mknk2 (MAPK interacting serine/threonine kinase 2)
- Mapkapk2 (MAPK activated protein kinase 2)

Further genes annotated to more specific terms (6):
- Prkcz (protein kinase C, zeta)
- Prkcg (protein kinase C, gamma)
- Prkcb (protein kinase C, beta)
- Prkca (protein kinase C, alpha)
- Prkcd (protein kinase C, delta)
- Prkce (protein kinase C, epsilon)
